Organism: Mus musculus
Source: Gene Ontology annotations
Aspect: molecular function
Evidence codes: IBA biological aspect of ancestor; IEA electronic annotation; ISO sequence orthology; ISS sequence or structural similarity; NAS non-traceable author statement

Genes annotated directly (1):
- Coq5 (coenzyme Q5 methyltransferase): enables, IEA; ISS (has input 2-decaprenyl-6-methoxyhydroquinone; has output 2-decaprenyl-6-methoxy-3-methylhydroquinone; part of ubiquinone biosynthetic process); IBA; ISO; 1 more

Complexes and other annotated entities (1):
- CoQ biosynthetic complex: enables, NAS PMID:28927698

GO term: 2-methoxy-6-polyprenyl-1,4-benzoquinol methyltransferase activity
Catalysis of the reaction: a 2-methoxy-6-all-trans-polyprenyl-1,4-benzoquinol + S-adenosyl-L-methionine = a 6-methoxy-3-methyl-2-all-trans-polyprenyl-1,4-benzoquinol + S-adenosyl-L-homocysteine + H+.
Identifier: GO:0008425
Synonyms: 2-polyprenyl-6-methoxy-1,4-benzoquinone methylase activity; 2-polyprenyl-6-methoxy-1,4-benzoquinone methyltransferase activity; coenzyme Q biosynthesis methyltransferase activity; coenzyme Q biosynthetic process methyltransferase activity
Parent terms: is a C-methyltransferase activity
